lymphoid progenitor cell differentiation
Homo sapiens, Harmonizome dataset GO Biological Process Annotations 2015

The process in which a precursor cell type acquires the specialized features of a lymphoid progenitor cell. Lymphoid progenitor cells include progenitor cells for any of the lymphoid lineages. (Gene Ontology, GO_0002320)

Link: http://amigo.geneontology.org/amigo/term/GO:0002320
Set type: biological process

Genes (12):
- BATF (basic leucine zipper ATF-like transcription factor)
- BCL2 (BCL2 apoptosis regulator)
- BMP4 (bone morphogenetic protein 4)
- FLT3 (fms related receptor tyrosine kinase 3)
- GATA3 (GATA binding protein 3)
- KIT (KIT proto-oncogene, receptor tyrosine kinase)
- LIG4 (DNA ligase 4)
- PRKDC (protein kinase, DNA-activated, catalytic subunit)
- SHH (sonic hedgehog signaling molecule)
- SOX4 (SRY-box transcription factor 4)
- SPI1 (Spi-1 proto-oncogene)
- XRCC4 (X-ray repair cross complementing 4)
